Organism: Rattus norvegicus
Source: Alliance of Genome Resources disease annotations
Evidence codes: IEA electronic annotation

Associated genes (1):
- Cacna1h (calcium voltage-gated channel subunit alpha1 H): implicated via orthology, IEA based on CACNA1H (Hsa)

Disease: familial hyperaldosteronism IV
A familial hyperaldosteronism that has material basis in heterozygous mutation in the CACNA1H gene on chromosome 16p13.
Identifier: DOID:0061250
Synonyms: ALDOSTERONISM, PRIMARY, AND HYPERTENSION; Familial Hyperaldosteronism, Type IV; FH IV; HALD4
Parent terms: is a autosomal dominant disease; is a familial hyperaldosteronism
